Gene set: REACTOME_CHOLINE_CATABOLISM
Species: Mus musculus
Database: MSigDB 2026.2.Mm, Reactome pathways
Description: Choline catabolism
Exact source: R-MMU-6798163

Members (9):
Bhmt, Sardh, Aldh7a1, Chdh, Dmgdh, Slc22a4, Slc44a1, Slc44a2, Bhmt1b
